response to axon injury
Homo sapiens, Gene Ontology annotations

Any process that results in a change in state or activity of a cell or an organism (in terms of movement, secretion, enzyme production, gene expression, etc.) as a result of an axon injury stimulus.

Identifier: GO:0048678
Parent terms: is a response to wounding
Child terms with annotated genes: axon regeneration (17)
Aspect: biological process
Evidence codes: IBA biological aspect of ancestor; IDA direct assay; IEA electronic annotation; IMP mutant phenotype; ISS sequence or structural similarity

Genes annotated directly (13):
- APOD (apolipoprotein D): involved in, ISS
- DPYSL3 (dihydropyrimidinase like 3): involved in, ISS
- FLRT3 (fibronectin leucine rich transmembrane protein 3): involved in, ISS; IEA
- MIR34A (microRNA 34a): involved in, ISS (occurs in spinal cord; occurs in neuron) PMID:27780189
- MORN4 (MORN repeat containing 4): involved in, ISS; IBA; IEA
- MTR (5-methyltetrahydrofolate-homocysteine methyltransferase): involved in, ISS; IEA
- P2RX4 (purinergic receptor P2X 4): involved in, ISS (occurs in microglial cell; occurs in dorsal horn of spinal cord; happens during microglial cell activation)
- P2RY12 (purinergic receptor P2Y12): involved in, ISS (occurs in glial cell; part of microglial cell activation)
- PLCG2 (phospholipase C gamma 2): involved in, IMP (occurs in mature microglial cell) PMID:32514138
- SARM1 (sterile alpha and TIR motif containing 1): involved in, IDA PMID:25908823; IDA PMID:28334607; IEA
- SOD1 (superoxide dismutase 1): involved in, ISS
- TREM2 (triggering receptor expressed on myeloid cells 2): involved in, IMP (occurs in prefrontal cortex) PMID:31235932; IMP (occurs in mature microglial cell) PMID:32514138; ISS (part of brain); IEA
- TYROBP (transmembrane immune signaling adaptor TYROBP): involved in, ISS (occurs in microglial cell); IEA

Genes annotated directly: involved in, IEA (16):
- ARF4 (ARF GTPase 4)
- BNIP3 (BCL2 interacting protein 3)
- CDK1 (cyclin dependent kinase 1)
- DRD2 (dopamine receptor D2)
- EPO (erythropoietin)
- FOLR1 (folate receptor alpha)
- GIPR (gastric inhibitory polypeptide receptor)
- KCNB1 (potassium voltage-gated channel subfamily B member 1)
- KCNK2 (potassium two pore domain channel subfamily K member 2)
- LYN (LYN proto-oncogene, Src family tyrosine kinase)
- MAP1B (microtubule associated protein 1B)
- MAP2K1 (mitogen-activated protein kinase kinase 1)
- NPPC (natriuretic peptide C)
- NTRK1 (neurotrophic receptor tyrosine kinase 1)
- TSPO (translocator protein)
- UCK2 (uridine-cytidine kinase 2)

Further genes annotated to more specific terms (12):
- APOA4 (apolipoprotein A4)
- CSPG5 (chondroitin sulfate proteoglycan 5)
- CTNNA1 (catenin alpha 1)
- DAG1 (dystroglycan 1)
- DHFR (dihydrofolate reductase)
- ISL1 (ISL LIM homeobox 1)
- JAK2 (Janus kinase 2)
- MAPK8IP3 (mitogen-activated protein kinase 8 interacting protein 3)
- MMP2 (matrix metallopeptidase 2)
- NREP (neuronal regeneration related protein)
- RTN4RL1 (reticulon 4 receptor like 1)
- RTN4RL2 (reticulon 4 receptor like 2)
